guanine phosphoribosyltransferase activity
Macaca mulatta, Gene Ontology annotations

Catalysis of the reaction: GMP + diphosphate = guanine + 5-phospho-alpha-D-ribose 1-diphosphate.

Identifier: GO:0052657
Parent terms: is a purine phosphoribosyltransferase activity
Aspect: molecular function
Evidence codes: IEA electronic annotation

Genes annotated directly (1):
- HPRT1 (hypoxanthine phosphoribosyltransferase 1): enables, IEA
